Gene set: PMC7966680-mmc2.xlsx-Th2 Signature-Up
Species: Homo sapiens
Database: Enrichr library Rummagene signatures
Study: PMC7966680
Set type: gene sets mined from supplementary tables of open-access papers
Resource: https://rummagene.com/

Labelled up (192):
LPGAT1, NDFIP2, RFPL4AL1, LMO4, SLC40A1, CDH1, TNFSF11, TSPAN2, ZNF365, VIM, PTPRN2, MYO16, LSR, IL7R, GMPS, RTN4, CADM1, CYB561, ADAM19, SELL, HVCN1, IL11RA, TENM1, CD79A, AKAP12,
HM13, CHGB, NEFM, HSP90B2P, HSP90B1, GDPD5, PRR5L, RFPL3, ZMIZ1, CD84, AKR1A1, GPR146, OLA1, TAGLN2, TIAM1, GCSAM, MRC2, FOS, SLC2A14, ADAM23, NET1, DENND5A, EDN3, PKP2, PLXDC1,
GPR183, SPINT2, NIBAN1, ZDHHC11, DNAJB9, IMMT, HRH1, PARM1, PTGER2, PRNP, LAT2, CD200R1L, NCOA7, GPR171, SPECC1, GORASP2, CAPG, STMN3, KRT1, CCR4, SRPRB, ATF4, FHIT, SGSM3, ACE,
CDO1, CD200R1, IFIT3, GABARAPL3, TRIM2, CSGALNACT1, CD5, ANXA1, POLH, CYSLTR1, EBF1, SEC61A1, ACVR2A, EEF1A1P5, F11R, CD300A, DARS1, AXIN2, TOE1, CCR8, ABHD14B, P4HB, ARHGAP32, ITGA1, CTSV,
RNF24, ALS2CL, CNIH4, GPR55, RFPL4A, ANKRD55, GOLGA7, RCBTB2, RFPL2, EEF1A1, RFPL1, CSPP1, TPPP, ANXA6, CD82, USP18, USP46, ASPH, EEPD1, SLC2A3, GLUL, SEMA4D, PRKY, PDLIM1, PRKD3,
TMEM200A, RASGRP3, IL4R, CD40LG, S1PR1, HRH4, NR3C1, ARMH1, CAVIN1, EPHA4, EFHC2, CISD2, TESPA1, FUT8, TRAT1, OSM, GPR155, GLIPR1, RBMS1, PIK3AP1, KLF7, GAB4, USP41P, PLXNA4, ZBTB16,
TUBA1C, KIF3A, ZDHHC11B, PRKCA, IL5RA, TNFSF10, SUSD4, LMNA, ST6GALNAC1, SORL1, SLCO3A1, CLIP3, NRIP3, SEMA5A, IL17RB, MYADM, LDHA, GAB2, NEK6, GLB1L3, ADGRE1, IL2, TNFRSF11A, EPGN, ZNF462,
CTSL, DEGS1, HHAT, SNED1, SIGMAR1, HPGDS, NEFL, PRKX, SMAD5, SCML4, GALT, NOS3, CCDC86, FNIP2, PTGDR2, PI16, GABARAPL1
